Transcription factor: SP2 (Sp2 transcription factor)
Species: Homo sapiens
Database: ChEA3 tissue library, adipose
Content: genes co-expressed with the factor in samples of this tissue

Co-expressed genes (300):
STXBP1, RAB7A, POM121C, POM121, HNRNPUL1, RBPMS2, NR1D1, GPATCH8, ATN1, NCOA6, ADGRL1, SRRM2, MEF2D, PHF21A, ZMIZ1, ACTMAP, NUP214, NFIC, ZHX2, TCF7L1, COPS7B, ZNF384, MAP2K7, PPP1R13B, CRTC2,
R3HDM1, CAMTA2, SRRM1, SCAF4, SMG7, RNF214, SH3KBP1, DVL3, SERPING1, RP11-325O24.5, SYVN1, MRNIP, USB1, DCAF5, PATL1, XRCC1, TESK1, ZNF142, WASF2, FBXL7, MTCL2, FOXP4, CCDC97, RP11-157G21.2, SRCAP,
GGA3, NUCLEOLIN, ATAT1, SLC48A1, EHD2, PCDH1, MAP4, CBFA2T3, CCDC92, CAPNS1, PHACTR4, LHFPL6, TAF3, APOD, MATCAP1, ATXN2L, MPHOSPH8, MAML3, DYNC2I1, SSBP3, ATXN2, NFYC, PHF2, ANKRD11, RBPMS,
LARP1, TCF7L2, MDC1, ZFP36L1, ZNF362, GATAD2B, VPS39, ARHGAP17, CAPN6, NFIX, MBD6, PROSER1, GIT1, CNOT3, SAP130, GNG7, SCN4A, PRDM2, ADCYAP1R1, ZMIZ2, FAM222B, RP11-231C14.4, MED15, ZNF592, GAB2,
EPB41L1, HYPK, BORCS8, RP11-206L10.2, RAD9A, KDM2A, PPP1R3E, NRBP2, DLGAP4, YLPM1, ANKHD1-EIF4EBP3, RERE, RTL8A, SFSWAP, TMEM198B, ADCY1, RNF44, MAPT, WIPF2, CSNK2A2, SPDYE3, CREBBP, MLXIP, BRPF3, FAM193A,
PHF12, GSTM2, QRICH1, NSRP1, GSE1, EPS15L1, TNS2, ATF7, TJP1, MFAP4, TAF4, BICRA, NOL4L, AFF3, LAS1L, PML, SPEN, HSPB6, SMARCC2, MTATP6P1, NBR2, SLC9A1, GABBR1, ZC3H13, ZNF213,
RTF1, CDH23, PODN, CIDEB, SETD1A, F8A1, TMEM63C, KCNQ4, RUNX1T1, TNPO2, PTPN3, CDK11B, PIK3C2B, C22orf46P, EP300, TAPBP, RP11-309L24.6, GSK3A, SETD1B, CALCOCO1, MAPK3, YY1AP1, SETD5, KAT6B, BRD4,
NPIPA1, DUSP8, GGA2, IL18BP, RNPS1, PRIMA1, MLXIPL, SYNPO, LUC7L, ZFHX2, DBF4B, SCMH1, KMT2E, SLC6A8, LINGO1, HIF3A, KCTD13, CTIF, TSPAN18, RIPOR1, SLC26A10P, PROSER3, SPRY4, TENT4A, CSNK1D,
TBC1D17, BCL9, RASD1, FAM120B, ZNF366, ERC1, GARRE1, NHSL2, ARHGAP35, PSG2, AKT2, ATF6B, PITPNM2, BLOC1S6, PLA2G2A, NSUN5P1, POLR2A, CYB5R3, PHC1, TBC1D13, ZBTB4, LENG8, BAZ2A, ADGRA2, DUSP8P5,
GNAO1, SIN3A, CLIP1, RNF207, PBX2, ARID1A, EGFL8, TRPV1, KANSL3, KLHDC7B, IGSF10, TRIM26, RABL2A, ZC4H2, POGZ, DCAKD, SLC24A2, NOVA2, CLK2, WNK1, DPF2, SPRED2, PCDHAC2, SCAMP2, DIDO1,
LY6G5B, RNF157, SF1, MPL, PACS1, RP11-460E7.8, PRR14, RP11-274B21.2, TBC1D8B, HCFC1, AL023875.1, PTPN18, LRRC3, PNN, SEPTIN4, SLC25A35, CNTFR, ANGPTL2, MLLT10, PRELP, ABCA3, LRCH4, KLHDC4, ZMYM3, CNOT4,
LIMS2, RAB11B, AUTS2, CREB3L2, ARK2C, BCL9L, RILPL1, PRRC2A, KIAA1671, ATG9A, SH2D3C, MED14, ZNF703, ZBED3, SNAP29, MUC3A, MYH14, HPSE2, ZNF532, NECTIN1, ADAMTSL3, TRARG1, IQSEC1, PRR3, NSUN5P2
